# hepatocyte proliferation

Organism: Mus musculus
Source: miEAA, miRPathDB GO Biological process mature

microRNAs (12):
- mmu-miR-135a-5p
- mmu-miR-135b-5p
- mmu-miR-23a-3p
- mmu-miR-23b-3p
- mmu-miR-34a-5p
- mmu-miR-34c-5p
- mmu-miR-449a-5p
- mmu-miR-449b
- mmu-miR-449c-5p
- mmu-miR-511-5p
- mmu-miR-532-5p
- mmu-miR-582-5p
